ESCRT II complex
Candida albicans SC5314, Gene Ontology annotations

An endosomal sorting complex required for transport and functions downstream of ESCRT I complex. It consists of the class E vacuolar protein sorting (Vps) proteins and is required for the membrane recruitment of ESCRT III complex and binds to ubiquitinated cargoes.

Identifier: GO:0000814
Parent terms: is a ESCRT complex; is a membrane protein complex; part of endosome membrane
Aspect: cellular component
Evidence codes: IBA biological aspect of ancestor; ISS sequence or structural similarity

Genes annotated directly (3):
- VPS22 (ESCRT-II subunit protein): part of, IBA
- VPS36 (ESCRT-II subunit protein): part of, ISS PMID:15371534; IBA
- CSU57: part of, IBA
